microRNA set: glycogen synthase activity, transferring glucose-1-phosphate (GO:0061547)
Species: Homo sapiens
Database: miEAA, GO Annotations indirect mature

microRNAs (31):
- hsa-miR-20a-3p
- hsa-miR-5196-3p
- hsa-miR-324-5p
- hsa-miR-326
- hsa-miR-4423-3p
- hsa-miR-4436b-5p
- hsa-miR-4659a-3p
- hsa-miR-7110-3p
- hsa-miR-6769b-3p
- hsa-miR-6081
- hsa-miR-6875-3p
- hsa-miR-6873-3p
- hsa-miR-6794-3p
- hsa-miR-6817-3p
- hsa-miR-4659b-3p
- hsa-miR-6509-3p
- hsa-miR-2276-5p
- hsa-miR-3183
- hsa-miR-516b-5p
- hsa-miR-27a-3p
- hsa-miR-6764-3p
- hsa-miR-122-5p
- hsa-miR-26b-5p
- hsa-miR-518c-5p
- hsa-miR-6824-3p
- hsa-let-7b-5p
- hsa-miR-27b-3p
- hsa-miR-4723-3p
- hsa-miR-7111-3p
- hsa-miR-3191-5p
- hsa-miR-330-5p
